# BRD4 (bromodomain containing 4) (part 2 of 6)

Organism: Homo sapiens
Source: TFLink, small- and large-scale evidence

Targets, continued:
CD300LG, TAFA3, AGL, BOK, ZKSCAN4, NKAIN2, ACTR1A, SMARCA1, TNPO2, LIMS2, NIPSNAP1, PPARG, ZNF728, ARPIN-AP3S2, SLC22A31, RAB5A, ELN, TNFRSF8, C10orf120, SPINK4, IFNB1, COLGALT1, OTOF, NCOA1, CORO2B,
CLCA4, ARHGEF10, TRAJ18, SYT4, ZC3H12D, SMIM11B, RAB8A, PFN3, ZFP91, DAG1, PRSS22, ATMIN, FAM187A, NUAK1, GREM2, ATP11B, GPC6, PDRG1, CLK4, TSLIG1, MSH6, TRBV6-2, TSSK4, KLC3, WDR18,
VGLL4, ELOC, TADA1, BSDC1, SPIN2B, CAMKK1, TRAF7, FBLN5, NUP205, RLBP1, ZBTB8A, LEAP2, OGFOD1, DIXDC1, ZDHHC22, PARP8, PGAP3, PON1, ZCCHC18, CIMAP2, BPGM, NSG2, CD81, ZNF723, HYAL1,
ADGRL4, HNRNPUL1, TRPC1, IGLL1, PDE6B, TOMM6, IFNAR2, TUBB2A, EPRS1, BTBD9, TUT4, POGLUT1, CHMP2B, ANGPT1, NFIC, NCALD, MCAT, SAXO1, EFNA5, APCDD1L, LCMT2, DPH2, A2M, SLC12A4, CEP170,
PCDHB8, NEUROG1, CEP43, NUDT10, PSMB3, SLC38A11, MC3R, IL15, CCNT2, STARD10, SLC5A5, REN, PYGM, JUN, VLDLR, HNRNPK, PDE4B, GCLC, POFUT2, PABPC1, RGL4, LRRC75A, CFAP157, ZBTB16, USP22,
MOSPD1, TRAM1L1, RORA, MEOX2, MMAB, PEAK3, KNTC1, ZNF821, SMAP2, ZNF837, PTPN20, SDHB, ATP5PF, MFSD2B, AURKA, TMEM250, WDR53, MAJIN, SMC2, CWH43, ZNF230, CFHR2, ERFE, SLC6A16, BRAF,
THRAP3, BLVRA, RPUSD2, SLAIN2, CAPN11, MYORG, LCK, GLT6D1, TMX2, PPP1R37, SSR1, ASPDH, MAIP1, PBX1, ALLC, FAXDC2, PID1, PARP1, ABLIM2, NEK4, KIF9, PRSS54, PYY, SLC41A3, ARHGAP1,
KHDRBS3, NIPAL3, NECTIN2, SLC48A1, CLCF1, S100A13, FAM177B, HSPE1, MYLK4, PRKG2, RSAD1, PNMA5, CDC37, SEC24C, MUC12, CBY1, MYOF, WNT8B, CNBD2, DGKG, NLRP1, NLRP2, PRLH, ZSCAN9, TWNK,
IGKV3-20, IKBKG, SMIM10, DHRS4, DLEU1, IQGAP1, TBPL2, OR56A1, DIPK1C, MRPS16, IGHV4-30-2, AGPAT2, NME1, RAPGEF3, CALML5, FMNL2, TRIM16L, DEFB116, HAS1, MYH2, RAPGEF4, SLC45A4, ARIH2OS, OTUD3, HTRA3,
ZNF729, RBPJ, PI4KA, ARSB, ZNF786, SEL1L3, GON4L, PDCD6IP, ZNF735, SIRPB1, PPM1M, C3AR1, TRIM6, KPNA7, SALL1, CAPN14, RFX2, STXBP2, PML, CDC27, AMH, MPZL1, DISC1, SAP25, LHX2,
FUCA2, IFT38, IMP4, ZNF772, ZNF484, CNTN2, TOP3A, IGHV2-5, NDC80, ABCB11, ZMYM5, LRRC58, PSME1, MXRA7, SRGN, PRKCZ, TTL, KCNE4, MRPL53, MAOA, GDF1, RSPO2, BDKRB1, KLK6, GIGYF2,
ADCK5, MIDEAS, FAM182B, GPR83, DQX1, LAMP5, GSTT4, CRISPLD2, MACROD1, RBM4B, WIF1, GLE1, GUCY1A2, NRTN, LRRC70, SLC2A4RG, BAALC, CMTM6, ACTMAP, EHD1, ZNF268, XPO6, PPP1R14A, FAM111B, CDC25C,
CDK12, ARHGAP11A, GAREM2, STAP2, ARF4, KDM5D, PRPSAP1, HSD17B14, BNIP3L, GPD1, CYP11B2, ZMAT2, CR2, HAPLN1, IGSF8, DARS1, CRHR2, SLC7A11, SMIM24, TMEM130, IGHV3-66, BRD9, SUB1, CPA5, RGS16,
BLCAP, WNK4, MICU3, CLDN3, ITFG2, TADA3, EXOSC4, NKX2-5, SNAP23, PPP2R5C, NOMO2, LETM2, ERV3-1, VPS51, ZNF781, TAFA4, SAT1, TRIM21, CCNJL, C17orf75, FILIP1L, ADGRG4, SLC25A15, TAPT1, IPO5,
TMEM63B, KLHL42, CRY2, FABP7, CDK11A, TCP11L2, EIF5B, SATB2, RAB37, CFAP126, CDC42EP3, RAB5B, HEMGN, SPMIP3, TEKT1, WDR13, IGHV3-72, OR4S1, TPCN2, PXN, MPLKIP, MMP10, ERAS, MTERF2, LEFTY2,
AK9, SKIC2, PAX1, ZC3H7B, ADAMTS5, HCN4, EIF4E2, TRAV8-4, BRINP3, TMEM31, RNF14, TSPAN33, ZNF473, CCDC137, USP13, ATP2B3, LRAT, HS6ST1, ANKRD49, ZNF548, TERF2IP, TRMT2B, HCAR2, SCRG1, GNG7,
TMEM61, PSG3, GSTM3, GNG13, HS2ST1, PSMB9, SYBU, KIF1B, ZNF543, C2CD2, ZNF791, C11orf86, RETREG3, CKAP2, RTRAF, INPP4B, MPZL3, SLC7A4, NUP160, GUCA2B, S1PR3, EFNA2, TDRD9, PROKR1, MTRNR2L8,
COL17A1, ACSS3, CAPG, GLO1, FAR2, SIVA1, GARIN5A, ZBTB38, MAGEB18, SYPL2, GPR171, ITGB1BP2, NT5C1A, ANKRD55, MRPS10, CCL14, MRPL27, GJB4, ZDBF2, SEPTIN12, RPP30, PHF8, TRAJ40, GLOD5, PA2G4,
MARK1, KCNF1, RND2, TICRR, SNX5, MATCAP2, MGAT5, PUF60, KDM1A, CDHR2, ZFAND6, TCIRG1, GASK1A, SCRN1, U2SURP, VWF, HDAC1, GADD45B, TRPM2, SSX5, NAP1L1, ELOVL1, CTDSP1, ATP5F1B, SLF1,
CD69, ZSWIM8, TRBV12-4, TSTD1, KLK12, SREK1, IQCH, NAP1L5, SLC16A5, BYSL, IGLON5, BBS9, RABGEF1, MARK4, UBE2L6, MRPL36, CYP46A1, ESRRA, MYCBPAP, ZNF506, PTPN7, MYOCD, RMI1, DEK, ZC2HC1C,
NETO2, OR2A5, GNPDA1, JPT2, KCNJ15, VANGL1, PRSS51, UGT2B15, RAP2B, TNNC1, PPP1R12B, HNRNPUL2-BSCL2, TRAPPC10, CORIN, TGFBR3L, KCNQ2, LRMDA, SYT11, HCFC2, TFF2, YWHAB, USP4, SIX2, CCN2, SFTPC,
WWTR1, DHX36, USF2, QTMAN, IDI1, BCKDHA, FRMD5, KIAA0319, AAR2, MOSMO, TLCD4-RWDD3, SGSM3, GNLY, FCSK, TATDN2, SLC6A14, TSKU, ZNF687, ZNF451, TMEM41B, SYNE2, ZBED10P, CERS2, GATC, MBOAT1,
TNFSF11, TMBIM6, C4BPB, ZNF875, TARBP1, ADCY5, HDAC5, NUGGC, SLC6A12, WDR62, RFLNB, MID2, CDH2, TMEM134, DCTN1, TESK1, GPR160, STEAP4, FMC1, IGSF1, FTCD, OCIAD1, PDCD10, SURF1, CCL21,
PLEKHM1, ZNF442, TRAPPC8, GPX1, ELOVL5, PDP2, RAB36, RPL41, SREK1IP1, ZFP14, CORT, ZBTB37, NPTX1, ACOT8, HNRNPA2B1, RASGEF1B, SH2D4B, SOX8, NAB1, PEX11B, PNPLA1, DR1, ATF7IP, RCCD1, NACC2,
NDUFC2-KCTD14, SPINK5, GOLGA3, MYH11, OOEP, SMAD5, CLTCL1, SENP2, RPL38, OLFML2A, UQCC2, RORC, SRGAP1, NGEF, ASPHD2, RNASE4, COA8, CDHR4, CDC42EP4, TAMM41, SLC2A9, RNF122, TMED6, BFSP2, PPFIA3,
TEX2, SIPA1L2, KIF7, ITGB3, STX3, CDCA2, MAMSTR, ITGB7, LRP4, CSDC2, SAPCD1, BRF1, PCDHGC3, DPP4, TMEM79, PDPK1, PDLIM1, CKMT2, EIF2AK1, KCTD15, FAM86B1, MC4R, NUP50, RASSF8, SNRPN,
TRIM63, ARL10, EPX, ASCC3, EPHB6, ZBTB10, HTR1E, NEK10, IFNGR2, RBM7, NKX3-1, BANK1, IGHV1-24, ADRA2C, RCOR2, MRPS11, TTC1, RTN4RL2, OFD1, CDC20, MAPK3, CAPZA3, DDIAS, INKA1, DCAKD,
EML5, OR2T10, EIF3E, VWA8, EMC6, MRPL4, LSM14B, DCTN2, POLR3G, DEFA1, IRF5, MECR, BTBD16, CNGB1, KLHL28, EFCAB10, MAP1LC3A, GNAT2, CLCN5, PLEKHJ1, EDNRB, PALM3, SETBP1, LCN8, PECAM1,
SLC22A8, IGIP, IGKV2D-40, CLEC4E, ZNF679, TLCD3A, YIPF2, RGL2, BLOC1S1, SPRYD4, SMIM19, SHLD3, VAC14, USP40, CIC, ATP1A2, C19orf25, AIF1, HBE1, BCHE, SPESP1, KCNMB4, HOXB3, FAM114A1, UBE2C,
RPL37, ACSL1, DOK6, A1CF, NLRP7, DDX46, KLHL12, PARP11, RAB4A, ST3GAL3, TGFB2, IGHV6-1, IGLV3-19, IP6K3, CDS2, MSRB2, SCML4, ZPBP, PLXNA2, DCDC2B, RBM25, UPP2, CRYBG2, HSD17B11, GTF2IRD2B,
PKN2, DUSP26, PHF2, SLC5A1, CFAP77, SENP5, PLCXD3, GSK3B, PKHD1L1, TPBGL, SLC10A2, IL19, TCEA3, CLVS1, NRARP, RAB33B, DAPK2, DMKN, CPSF2, NT5E, PIERCE2, SH3GL3, LSM12, SLITRK1, CSF1R,
PPP1R42, HMGCS1, XXYLT1, CEND1, SNTG1, BTG4, KLHL30, BRMS1L, TMEM60, GJA1, NR5A1, ARL4C, ABCB6, MRPL48, FGL1, EP400, PLAAT4, SAMD4B, MOGAT1, TMCC2, RABL3, SLC26A8, RFC1, SLC7A9, SEMA5B,
SRSF11, MRGBP, SFT2D3, DEGS1, SHOX, MYADML2, IL12RB1, RINT1, CLDN5, PSTPIP2, TIMM9, PPP1R18, ANKRD27, TMEM179B, HBS1L, LEMD1, FXYD1, TPI1, KRTAP3-1, SIAH2, HAUS7, ARFRP1, PHLPP1, C2orf66, ZNF621,
HSP90AA1, VMA22, CXCL10, TUB, NPTN, CEP41, LHFPL6, SPSB4, SLC9A6, SLC22A14, DEPDC7, DYRK1A, CRISP3, SMN1, LILRA5, PLEKHH2, PATL2, EVL, EPHA3, TMEM178B, KCNC3, CHAD, UGCG, ROBO1, GADD45GIP1,
ESR2, ABCB5, AKIP1, PANX1, SLC14A1, LHPP, NUPR1, KCNG4, NELL2, GPR155, EMC8, TMC7, ZNF713, CBLN2, NICOL1, DCANP1, ZNF655, PPP4R2, CEACAM5, PNPLA5, SGF29, RDH10, EPS15L1, ADGRG6, KCNH6,
CWF19L2, DNAJC19, FAHD2B, NEDD4, EIF4E, PARP14, AKAP1, TRPV2, DOP1B, H2BC26, XPO1, ZBTB9, FXR2, KATNB1, PRSS48, KLF16, KRTAP10-2, RCC1, RNASE1, RBP2, CHML, FAM194C, TNFSF9, HOXD4, ANTXRL,
ANGEL1, CEPT1, CUL7, TXK, SNTG2, BICRAL, IGHD, TIGD4, SLC2A3, DNAJB11, PIP4K2A, TEAD2, ALG12, LYZL4, NUDC, WHRN, MAST2, MARCHF5, RRM1, BTN3A3, BLID, RNASE12, RAB11FIP4, TTC34, CLPSL2,
RALYL, TP53AIP1, NUDT8, MTUS2, KIFBP, C1QB, NEMP2, MUS81, TFAP2B, TES, FPR1, ECSIT, HLA-DOB, EIF2AK3, YPEL4, CDYL, APPL2, DNAH7, SAT2, STN1, COL6A2, FOS, GSG1, CDC42EP5, CIMIP1,
ANKRD60, USE1, COX8A, AIG1, LBX1, ZMAT3, MAPKAP1, SLC25A46, TTC29, IQUB, TMEM81, DNTT, AGBL3, ADAM15, EBF1, COPG1, ZNF398, C1orf54, ALKBH6, XPOT, TMEM125, BIK, CTBP2, ASTL, PRKCB,
FOXO3, CYP27C1, NOTCH3, CCDC138, AIM2, LMAN2L, TTC9C, DYDC2, ARL5B, ACBD5, PNMA8B, VIM, PTPRM, ZNF790, YES1, MYEF2, SENP3, SH3GLB1, PIWIL3, PKP4, FAM86C1P, GH2, NCBP2AS2, SCAMP5, ISM1,
CCL5, PDLIM4, KANK2, LOC400499, SPOUT1, PARP4, GVQW3, FCN2, ODC1, SAFB, SYVN1, LDHAL6B, GCLM, UBR7, HTR4, KEAP1, ZNF142, NOP10, AKR1D1, CNTN3, TRAJ61, ASF1B, SP110, SLC4A3, BROX,
CHST9, DDX60L, DENND1A, TTF2, CD1D, PYCR3, ESYT2, TNFRSF21, ZDHHC8, WT1, KLF18, AP1B1, TASOR2, IL10RB, CPSF1, DEFB121, ZNF217, DDX10, TRBV5-7, DPH7, CYP20A1, TBX5, EDN3, DCAF8L2, MRPL19,
NUPR2, SIRT6, ZNF28, ELMO1, ZBTB26, SPAG6, FCRL4, COL19A1, KRTAP29-1, USP2, LIMA1, MAP3K13, GOPC, HIGD1B, DDX19A, SRGAP3, PLEKHS1, PRKAR2A, MYB, FAM216A, TRAV41, CNDP1, TANC1, CLDN19, SPECC1,
FAM107A, PRR34, SEPTIN6, MRPS21, CAAP1, IGHV3-38, LIMCH1, EFCAB12, PDPN, PAK5, HOXC12, NAP1L4, TERB1, ACKR1, ZFAND4, ARSA, RASEF, RESP18, SRPRB, FBXL13, WFIKKN2, CLN5, LINC02693, GALP, DCC,
SLC34A1, CASS4, CEP72, ZDHHC11, UROC1, MSMO1, ABHD16A, RPL8, TCN1, SLC4A1, CA8, MPP2, DDX43, OR6C74, CCDC39, PPP5D1P, CERS4, CNOT3, GYPC, CNPY1, LRRC41, C1orf74, CEP112, PLAC8, C3,
ZDHHC5, SLC25A4, MAB21L4, ZDHHC4, PYCR2, CFD, PPAN, LXN, IGLV4-69, ZNF276, EDRF1, PSMD11, EPSTI1, ZWINT, ICAM1, DPPA4, KCNJ5, SERBP1, SLC5A11, STIM2, SYT5, DNAJA1, NUP155, PARP15, ARHGAP44,
GNAT3, ZCCHC4, MRPL42, PIGBOS1, BPHL, TGDS, UVRAG, P2RX6, TRMU, FLRT2, KIZ, JAG1, P2RX4, STON2, ERVMER34-1, RUFY1, LPAR5, EDAR, PRM1, FTL, EHD3, SCG3, GSE1, LIN7B, SPSB1,
FAM124B, BOLA3, NAT16, KRTAP6-1, KDF1, GSTA1, ZNF727, H2AC1, PEX10, OR6C68, BMS1, ZNF283, PDP1, GAL3ST4, SHISA8, PLP2, HOXC10, CHST4, H2AC11, HYDIN, RANBP1, LDHAL6A, CHODL, RNF212B, TMEM256-PLSCR3,
OR9Q2, MIA3, ELP2, LOXL3, KIAA1614, PTDSS1, DNER, NUDCD3, TRBV16, SYTL1, SYT3, CATSPERH, ANKRD7, KCNK2, CAND2, HES4, HERC2, STRN3, SBNO2, ZNF419, TIMM10, ZNF41, OASL, OR8J3, TRBV6-4,
CCDC125, FAM209A, OR2L2, VPS26B, GFOD2, SEC22C, SLC24A3, FBXO7, ZNF846, RNF135, PTMS, HEMK1, MOCS1, SPACDR, MB, ST3GAL2, FAM25G, TMTC2, NUP62, RPS6KB2, SV2C, TWSG1, RAB11FIP2, OSTM1, HP1BP3,
TPD52L2, GZMK, HOOK3, MMAA, ZNF704, FAM219A, PHC1, RPRM, KIAA0513, MAP3K21, HAUS4, TMEM119, WWP1, FGF1, ANO2, POU5F1, USP29, PIK3CA, TDRD6, CACNG2, MYH14, FASTKD5, C6orf58, PTH1R, AMOTL2,
GRK3, RPN1, ATP6AP2, STAC2, VANGL2, GATB, CYTH4, PSD4, SLC13A1, GTF2F2, CXCR5, PDZK1, RBM3, ZKSCAN8, POLD4, PRKAB1, AKTIP, RRAS2, HOXB8, NAT1, CST11, STARD3, MCU, CKAP5, POLR3H,
ZDHHC17, ETV3, MED12, TRBV19, CIMAP1A, TOP2B, FOXP4, CAMKV, EREG, BTBD18, ALPK3, ACTR5, ZNF474, ZBTB33, BHLHE22, FBXO46, CHCT1, GPC2, ERICH3, RDH5, TMEM40, SETMAR, GMCL1, SPAG8, BET1,
ELOA3DP, SCPEP1, SEMA3C, SLIRP-OT1, ZNF705A, HLA-DQB2, BCL2L14, AKR1B15, CTNND2, CNTN6, PRRX1, ZNF714, ALMS1, ADGRA1, SCAND1, LRIT1, CCDC102B, GK5, LYPD6, RSPRY1, ESCO1, MYO19, CD2AP, MBNL1, SPRR1B,
ZNF233, THAP6, CCNG2, POLR2L, PIAS1, AMY2A, ITGA5, USP48, MEGF8, TRAJ31, CD209, ZSCAN4, MT1F, PLXDC2, ANKRD53, DNM1, ARL2-SNX15, CAGE1, RESF1, THAP7, PCDHGB3, HYI, GPKOW, BCL6, HPSE2,
ACIN1, SMUG1, DNAJC18, SLC25A20, CENPS, PSORS1C2, PDCD6, LHFPL4, ZC3H8, ALPI, ANKRD36C, PCF11, OR51D1, PP2D1, PHF13, IMMT, CYB5R5, PLA2G4A, SCN1A, ACTB, TJP3, RTP5, EVI5, STAMBP, SYT2,
RAE1, OC90, RELB, PPM1K, SLC35E2B, LZTS3, KIF18B, RPL29, ASPA, NMU, SLC19A1, NDUFS8, RDH16, ARMH3, TXLNG, RANGAP1, STX8, SOX30, ANGPTL5, SEPHS1, RUMY2, SRY, ELOVL3, THEM4, REXO4,
RCAN2, CRYBB1, PGK1, PXDNL, SLC16A7, PPBP, WBP1, FKBP6, CARM1, CPEB1, STAC, OR5D3, HLCS, ALKBH3, COX15, KRTAP11-1, ENTR1, VAX1, SGIP1, C7orf57, TUBGCP3, CTDSP2, FAM76A, JAG2, DHX34,
HSPA12B, NPNT, ASCL1, HDHD5, NEURL3, SLURP2, STXBP5L, EMD, PYDC2, NTRK2, MAPK15, TM4SF1, PRR7, PRNP, CYP19A1, KCTD20, KRTAP10-12, MPIG6B, CCDC107, SFMBT2, PSTPIP1, AFF3, ELOVL2, KRTAP5-11, JAM3,
TDRD10, CD300LB, ANGPT4, FGF22, NCKAP5L, NPAS2, NSRP1, RAB4B, PAPSS2, AMOT, TBC1D17, TNFRSF18, DNALI1, RFESD, EIF2B3, PMFBP1, FGD4, TMEM94, PFKM, ZNF112, TRAV10, ABRACL, U2AF1, HLA-DRB5, C1QL4,
IGKV3-11, CSRP2, SP4, BRK1, C16orf46, POMK, MTPAP, POU3F2, PLPP4, SORBS1, MUC19, MIOS, AK6, FBXL5, NAPG, RABL2B, FAM110C, TFAP2C, RAB7A, DCLRE1B, CSHL1, ZNF582, TRAJ33, TCHP, ODF2L,
RTP2, MICAL3, PFKFB2, NES, TFRC, HBP1, GPR62, LAMTOR3, CAMP, AFAP1L1, MYCN, HMGB2, BMPER, GABRR1, CDKAL1, STARD4, LYSMD4, FYTTD1, ZNF841, ZNF76, ZNF615, SEC31B, SIN3A, TDP2, GPRIN1,
ITM2A, NGF, IGF2BP3, CHP2, PDE9A, COLEC12, NEURL4, TNFSF13, SURF2, RAB8B, BMX, FOXA1, TXNL4A, NTN1, OR10H1, TP53RK, CCNC, FHIT, GLP2R, GPR65, EMC1, ARLN, EPHB4, NRDE2, ATP1B3,
NGLY1, VPS35L, SMOC2, HSPBAP1, PSD, SPANXN4, SSB, FDPS, TMEM65, PES1, HOXC4, CCL4L1, SULT1A1, GSTM5, SLX4IP, RFLNA, RGPD4, TACR2, LRRC27, KRT3, FASLG, SLC25A3, UGT2B28, UBE2E2, SLC67A2,
SLC25A47, ALG9, CASP5, WASF2, HSD11B1, KCNH7, LRRC15, SETDB2, PIP5K1C, FSHB, DCAF1, GAR1, PPP1R36, CCDC170, TSC22D3, PRR23A, ANKRD13C, SERPINA12, SLC46A2, GRHL1, TRAJ29, CLHC1, SCCPDH, RETREG2, TMEM263,
CXCR2, KCNQ4, BAIAP3, TNFRSF17, SYT6, ZNF26, RASGRF1, CLDN22, RTN3, PDCD1, GCC1, SH2D7, GALNT12, PHYHD1, RPAP1, SIGLEC9, ERICH4, YJU2B, FAM217A, NR2E1, ITSN1, KRT15, INIP, LIMD2, PFKFB1,
TRIM52, LHFPL7, CENPT, ZCCHC3, CFAP97D2, MYO18B, ABCG8, FAAH2, HTATIP2, IDNK, TTC13, MCTP1, TIMM23B, TMEM245, IDH3G, SF3B4, NOTCH1, NUDCD1, ZSCAN18, PLEKHG7, DNAJC2, SUDS3, ACSF3, STC2, PHLDA1,
ERLIN1, SERPINE2, FLOT1, NR1D2, OBSCN-AS1, IRAG2, MAP7, TP53I11, SPATA1, MORN3, DEFB127, OMG, CCDC120, MPND, OPCML, CLXN, PHKG2, EFNA4, HPF1, ADRM1, C9orf43, TPM3, EPN1, ARID3B, TMEM217,
LENEP, BORCS8, TP53INP1, POLE4, ACSS1, CSPG5, HERPUD1, VSIG2, SYCE3, DLGAP1, VPS11, SRL, C19orf67, THRSP, BUD13, SNAP25, TSHB, C20orf204, C10orf53, CCDC112, TRIM56, NANS, CLDN15, PKN3, NADK2,
FN3K, MOV10L1, DUSP10, SDCBP2, HSPA6, RSL24D1, MED27, PTDSS2, STIL, SOFU1, GLIPR1L2, FAM81B, ZNF213, P3H2, LOC101059915, RNF225, RER1, RAB30, UNC93B1, FAM167B, IKZF1, CREBBP, PXMP2, RADIL, SMIM31,
SHISA2, EIPR1, RBMX, TRIM27, RIOK1, TYW3, RIOK3, RAC3, RWDD4, NCF4, RAPGEF2, EBP, MARVELD2, MAN2B2, CDK13, DONSON, SMIM3, ZBTB21, ZNF208, SLC27A5, ZFHX2, THOC1, PDC, ZNHIT3, RALBP1,
ACVR1B, FES, TNPO1, ROBO3, TNS2, MLXIP, MROH7, RABEPK, ZNF407, NUDT21, CNGA3, KCNE1, CFDP1, BEX1, C1QTNF5, SMTNL2, NREP, PRR5L, MAFB, RFPL3S, DPCD, INPP5J, NUP35, SPATA33, POM121L2,
SIRT3, GAS7, ERGIC3, TRBJ1-1, TIMM17A, ABHD12B, DENND4B, PNKP, TATDN1, TRAJ32, CCR2, LGALS9, AFAP1L2, KCTD18, TRDV2, EMP2, RSL1D1, CTSZ, MCEMP1, CEP57, MMP24, YEATS2, GFM1, SUMO4, ZNF644,
LTB4R2, PMP22, GPR22, ATF7-NPFF, TREM2, GALK1, SGO2, MAP3K1, PCDHGB4, MIA, RASA3, CAPN3, TMOD2, RAB6D, EIF6, LETMD1, MPHOSPH9, IGHV3-23, IGSF10, TMEM202, PIN4, NUDT3, GDE1, PANK1, PNISR,
KPNA5, ZNF440, MT1H, HNRNPD, MAN2C1, PYROXD2, EVX1, PCYOX1L, CLVS2, ZNF334, TMEM158, LIG1, IRF1, PCDHA2, RBIS, SMARCD2, TENT4B, EID2, MAML1, SEC22A, SLCO1B3, PLAAT3, HTR3A, MTG2, RPP25,
MRPL57, CPOX, HPSE, HECW2, DNAJB4, GTSF1, PPP1CB, UBE2A, EIF2A, ANHX, TOMM34, TAT, PACS1, GBX2, SPARCL1, DSE, HERPUD2, UGT8, SLC27A1, ANKS1A, MINDY4, RBAK-RBAKDN, RWDD2A, DUSP12, LRATD1,
NT5M, KLRC4-KLRK1, MRPL46, DNAAF2, MSRB1, DGKZ, ZNF275, KRTAP20-4, TRAF5, LINGO2, LCA5, DIABLO, EHD2, ENTPD8, LINC02694, DPY19L2, JAM2, DYSF, LUC7L2, TSPAN11, ZNG1C, GGA3, RPS11, CCDC175, COL24A1,
ADAMTS16, KATNBL1, DDI2, OLFM1, STAR, AK5, TRAJ52, MYL7, TCEAL2, FOXK1, OR6N2, CKS1B, LANCL2, ATG16L2, ADRA1A, RNH1, TAGLN, FUT7, TRDJ1, EIF3M, ATOH7, NLRP12, PHOSPHO2, GAD1, RUVBL2,
CXCL5, ARL16, FAM20C, TOMM40, ZNF382, BAP1, PABPC1L, LRRC75B, SLX4, HNRNPU, PPIE, SF3B6, GATD3, ACADSB, IGFBP3, OBSCN, UCP2, CMAS, UFL1, EGR1, PABPC4L, UBE2J2, MYO15B, KYAT1, ELOVL6,
CNTD1, PLA2G2E, ZNF891, KLHL6, LRRC53, WFDC10B, FGF10, LKAAEAR1, ADA, DERA, COLQ, GNAT1, ANKHD1, TCL1A, USP50, SLC2A13, HMCN1, ADM, MED6, ZNF775, APOBEC1, PI4KB, AASS, TOX4, OR10T2,
PEX3, SLC10A4, LIPT1, C12orf71, CCDC80, HSCB, HRNR, TIPRL, GBA2, RUNX1T1, CMSS1, IMPG2, MAPKAPK3, ZNF35, C10orf71, SYMPK, DHRS13, IFT27, ARMC1, ZNF121, BNIP2, KRT17, BCO1, SOWAHA, PRR32,
MYOG, RPS6KA2, HRC, SPINK6, MED17, CFAP69, RECK, ZSCAN21, SLC22A2, STMN4, LRFN2, SSR2, RUSF1, SPMIP6, PRKCI, ZNF423, IL2RB, IPO11, CLIC4, NKAIN1, CISH, SERPINA1, SLC25A23, TCEAL5, RBBP8NL,
CDK4, IL32, CCNB1IP1, PIP4P2, SCD5, KCNK16, CFAP44, PTGDR2, CAV2, TACO1, TBC1D19, SYCN, PAFAH1B2, HP, HSPB8, SACK1F, ZNF431, PPP2R5E, COMMD10, AGER, CLDN2, EFCAB8, MIF4GD, AP3S2, TRMT2A,
GLS, PPP1R12A, TLNRD1, GPX7, LST1, PRRT4, ETV1, ATRN, PIK3C2G, BRDT, INA, EPB41L1, NCOA7, PPP1CC, FBXO25, TH, DACH2, KRT33B, ING2, IL13RA2, COL21A1, PPP6R3, SNW1, DYRK3, UMAD1,
CXCL9, GYS2, SAP30, KRTAP10-1, SLC8A2, OR10A3, BAG4, A4GNT, PRKCH, SERPINB13, SMC6, NSUN6, KLHL21, USP41P, AFMID, QNG1, ISX, ITGA7, ROCK1, NMNAT1, HTR3B, SPDYC, SLC34A2, PLSCR1, CD34,
ABHD14A, POMGNT2, KATNA1, DNAJC13, CAMKMT, PLEKHO2, INTS8, GPLD1, BSG, ATP8B3, KCNN2, CRAT, PIK3CD, CITED1, GRPEL1, ALG14, SCYGR10, ARL13A, ANO7, ZNF724, WNT11, TMEM45B, TM9SF3, OPALIN, LRRC66,
FMN2, PFKFB3, TRADD, SLC35E3, MRGPRD, FAM9C, LMTK3, COXFA4, MLYCD, TOB1, ZNF143, TAFAZZIN, NPM2, ZNF48, PCMTD2, TYK2, TTLL7, NCSTN, MYH8, PAPOLG, KIF2A, NRSN2, PRSS37, MACROH2A1, CKLF,
WDR64, TSC22D4, OS9, SPRY3, C2orf15, CLCN3, FOXM1, PDGFRL, TNFRSF10B, POLM, FBXL16, PPM1D, TRAP1, UBQLN4, CD99, APIP, ALKBH4, RGS6, GLIS3, TRMT44, RIC8A, MFSD1, DKK2, OR1G1, OR10AD1,
KLK3, SAXO6, WBP1L, PPP1R7, GCFC2, HACL1, STK32C, MPHOSPH10, GID8, RERG, TCERG1, HEPN1, CIMAP1C, LIMK2, EQTN, MTCL3, RAPGEF6, ZSWIM2, AP2B1, ZNF146, ANKRD66, CEP19, TCP1, SIRPB2, MAPK6,
RAD51B, HSD17B1, DNAJC25, FXN, STEAP2, DCAF4L2, TRAV17, H2BC17, ACSL6, MAP2K3, DOCK8, C3orf18, F12, FFAR4, RSBN1, HNF4G, LSM10, CLRN1, EPHA10, PRICKLE1, TRAJ26, C9orf40, NXPE1, EXOSC5, SERINC3,
CALM2, THOC2, TM7SF3, TNFRSF10C, ZNF609, CPLX2, EPPIN, CDH1, FNDC3A, KRTAP10-4, TSPAN7, TNKS2, UTS2B, PIP4K2B, BCAR3, OMP, ACP3, SOX3, S100A16, ZNF174, NKAP, VPS37B, GPM6B, TXLNA, OR6C75,
LRRC14, C6orf89, CD22, SGK2, PET100, LYSET, CES2, REEP6, NINL, FREM3, ENPP4, SCN4A, HDHD2, HEATR5A, ATG10, KMO, GHITM, TBC1D15, NDUFAF6, MYO16, PCP4L1, WDCP, SNRPC, CHD2, FASTKD3,
AKAP4, ZNF177, TRIM9, HLTF, PPP6R1, USP9X, ZNF280A, CDH8, ADPRM, COMMD8, RRH, TECR, SYCP2L, SLC66A1LP, OAS1, UBE2G1, CD44, TAF9B, KRTAP5-9, PKMYT1, UQCRC1, RSBN1L, LRRC4B, UBTD1, PTPN11,
MYLK3, PTPRE, RPL27, KCNH1, ZBTB46, HAS2, TRAJ49, SPDL1, SPAG17, ADGRE5, NBEAL1, GFRA2, GRIK5, BTG3, KCNJ16, KRI1, FZD10, ZNF70, MINDY2, RIC1, SAR1A, TUBE1, VEZT, FAM221A, GADD45A,
TOM1L1, MRPS30, ARHGAP30, LRFN5, SLC44A3, DUS2, FGF6, FANCM, IGHG1, NDUFC2, PPOX, MEIOC, TRBV25-1, RNF169, SLC45A3, RBM6, CYB5D2, GULP1, PLIN3, ANKRD9, GPR45, GABRG1, PARVA, EVPL, GNGT2,
MYLK2, H2AC4, ICAM5, GLCCI1, SH3GL2, NEIL2, PTPN5, CCR1, ZNF415, AMMECR1, PILRB, SF3A1, APOC3, RTCA, TPR, PRR15L, UXT, TNFRSF11A, CDT1, FOXR1, SGCE, TRPM7, SYTL2, CENPH, TSPAN6,
NR4A3, TMEM107, TRPM1, TGFBI, FRMD4A, PYGB, ETNK2, PDIA3, IGLV2-18, PIANP, PLEKHG2, TLR3, KCTD1, ZNF749, TMEM78, GSK3A, LINGO1, SBSPON, ZNF614, RTP3, ZFY, ACO1, PABPN1L, TTC4, SEC14L5,
SERHL2, FSAF1, TSHZ1, EGLN2, TKFC, SLC35D3, TAF6L, ARFIP1, SMCO2, TRAPPC12, TRBV7-6, ISM2, CARD6, SNRPA, OR1I1, CRTAP, ZNF510, C1orf105, IFI27L2, TTLL3, CYP2C18, BEND3, ZDHHC15, UGT1A9, BCL2L15,
PCDHAC2, AHSA2P, CAPZA1, ABCA7, GPR88, DNAJA4, AGFG1, SMIM13, SLC25A2, SMIM38, MTFR2, PHKA2, OR4K15, IGHV3-7, SIAH3, CYP4F3, DRD3, RCVRN, MMD2, NEK1, ZNF804B, PLCZ1, ADAMDEC1, NAA60, ARMCX5,
YIPF4, GET1, WASHC3, FXR1, PAQR8, ZFP92, CLEC4G, SLC1A4, DDX17, HUNK, RNF212, VRTN, ATP5F1E, PRKRA, SELENOF, IL13, SHC3, KRTAP9-1, CFAP57, ELK3, IGF1, URGCP-MRPS24, PIP, CSN1S1, CBFA2T3,
MIR9-1HG, KLHL9, ACOXL, LRP2, CGB3, HNRNPLL, DND1, KIN, TBC1D20, PRAP1, FKBP11, RABGGTA, OIP5, PKD1L2, ZNF652, CD8B2, CACNG8, NDST4, POLR3E, TUNAR, HSPB9, IRX2, TMBIM1, METTL9, EPOP,
NUFIP1, OSGEPL1, RHPN1, EIF3A, ATXN7L3, VDAC3, FAM163A, RPS12, MYO1G, IGHV3-35, PPP1R12C, MRI1, FREM2, GPAM, FAM13C, YIPF5, DEXI, SPATA31G1, CTSA, TAF11, CRISPLD1, UBE2H, GTPBP3, ASPG, CAMSAP3,
SUPT3H, SYTL3, NAT10, C2orf92, EGFL7, LPCAT3, SLC68A1, TRBV5-3, TRBJ2-2P, H2BC13, BOC, ZBBX, FKBP1A, SNUPN, MKRN3, CHST1, SPCS2, CD53, CRTC1, TXNRD2, ATP5MC2, SIGMAR1, KIAA1671, TEX13B, NLRP10,
ADAM29, RAD18, CSK, POU2F1, SMCR8, ST6GAL2, MROH8, MAP3K9, ARF5, PCDH8, ERMAP, DNAJC24, ATP5ME, CRELD2, PSMF1, PGM3, IFITM1, ATOH1, MBIP, FNDC5, DNAL4, GPBP1L1, KLF3, MSX2, TEX55,
MX1, TRIQK, NFAM1, ABHD5, RARRES1, GALK2, SLC2A6, IGFLR1, COL11A2, SNX2, TCEAL7, DKFZp313A047, TPST1, COPRS, VNN1, MSL3, DDI1, POLR2I, EFEMP1, POLR1G, SLAIN1, FNDC10, PAX8, TATDN3, APEX2,
TMEM71, KRABD3, PCDHGB6, SOSTDC1, CASP1, C1QTNF2, TPP1, GPR137C, ASTN2, CDC50B, PPP2R3B, DDX39A, XAGE5, GKAP1, SLC30A8, GUCY2C, HGFAC, TBCEL, SYT9, SFTPA2, ARSF, RNF41, SNX24, RGS4, TDO2,
PACS2, GAL3ST2, TLE5, NR1D1, CDK10, FAM20B, RNASEL, ANAPC2, UQCC1, S100B, CPEB3, RPS6KA3, CTNNA2, KCNIP3, MARCHF4, AIMP1, DKK3, ECRG4, CEP95, EIF4A1, CEMIP, PATL1, OXTR, FDCSP, MSH4,
PHEX, DNAH10OS, FZR1, TMEM260, TUBB2B, NAIF1, SOS2, KIAA1210, LGALS14, ELAVL2, CES5A, NR2E3, KIF1A, TJP2, PTRH2, PRRC1, CRYBA4, MAGEE2, NPEPPS, CASP2, GPN3, CCKBR, GNL1, ZNF10, NT5C3A,
SLPI, SFRP5, CPE, ZNF75D, ATP7A, MGRN1, RGL3, CFHR4, WDR43, PIK3C3, KRTAP10-3, KY, FLNC, KCNT1, NUP214, GSTZ1, MED19, ENTPD4, KLHL40, CTSO, SHC4, TBX3, GATAD2B, CATSPERD, SYNGR2,
LMO3, CCDC177, UBL4A, GAB2, SLC6A18, ZC3H14, RNF34, ERI2, ABCC9, PSMC5, OVOL2, PCCA, DENND2A, FOLR2, CNTNAP3C, CCDC154, KRTAP10-10, HMGCR, LRRN4CL, COG1, CRCP, UGT1A7, SEMA4F, LRRC4C, ASZ1,
SCML1, TPMT, GDF5, UBE2Q2, CARD8, OPN4, TGM2, DDX52, RRBP1, CPTP, H1-8, RIPOR1, CLN8, MRGPRF, LDLRAD2, OTULINL, PRRG4, KRT10-AS1, FAM217B, USF1, GEMIN7, SERPINB10, RUBCNL, TMEM200A, FRMPD3,
GPR84, XYLT2, SLC35C1, WDR19, SCX, BLTP3B, MRPL50, FBXW10B, OTUD1, KIAA0930, OR5K4, PTPN3, RNASE6, ATG2A, NSUN2, PTCHD1, GALNT1, ADGRB1, TRRAP, NDUFA8, GPR21, BZW2, TBKBP1, CNTNAP5, SH2D1A,
DYNLRB1, CRYGD, MED29, PSMD2, FUZ, ERGIC2, DLC1, ERVV-2, VCP, RTTN, DDX54, IGLV1-44, WDR20, ZHX1, PRPF4, FIRRM, EMX2, TCF3, METTL2A, XKR6, GEMIN5, NMNAT3, DBX1, CDC6, TRMT6,
HNRNPF, DEFB125, ANKRD18B, NCBP2, THTPA, CLEC17A, EVC2, TKTL1, SENP7, SPAG9, SSTR2, RBMX2, JCAD, DUSP4, COPS2, FOXA2, SLC7A2, AK7, SLCO2B1, CPXCR1, ZNF579, PGR, PLEKHA4, TM7SF2, MMS19,
POU3F1, TULP2, PINX1, STK36, MME, PLEKHA8, MRPL12, ANKRD30BL, ATP4B, MICALL2, C7orf33, TAF11L12, RLIM, MEMO1, FNDC7, BCL10, VPS37C, IL36RN, SH3BP5L, TRAJ50, LRP1B, RERE, RPL18, ZMYND8, IDS,
CCT7, CACNG4, ARHGDIG, TNFSF10, GABRQ, BBOF1, PITX3, TBXT, SPMAP1, ALDH8A1, PSG8, MADCAM1, CTXN1, LIPE, RNASEK, CUTC, COXFA4L3, MOB3A, PRMT9, MAST4, BHLHE40, ARPC1A, DLX6, FAM240C, ASB14,
ZMYM1, PREPL, SEM1, APAF1, CRIPTO, SETD7, LPAR2, PIK3R5, KBTBD2, RDM1, SPMIP4, PSMA6, KCNJ4, SBK3, TRBJ1-3, FGFR3, BCAS1, ERBB2, CDIPT, AK2, ZNF665, PRPSAP2, RSRC2, C1orf174, DNMBP,
SLC35D4, FAM50A, DIO3, ZNF235, CAPN5, DGLUCY, PEMT, ZNF345, SLC25A26, PEX26, RRAS, SLC28A1, NDUFAF7, LCOR, SLC15A1, OR4K2, PRB3, POLH, FURIN, SLC25A37, PRKN, FIMP1, NMRK2, ZNF527, CTNND1,
RBBP5, FSHR, VAMP4, CCDC182, ZNF433, ODF2, RIOX1, HGS, IFT56, PLAUR, CCT6B, SRGAP2, ERN1, CHADL, ZNF564, IL36G, XTBD1, COX14, PRTN3, IGHJ3, CMPK2, ELAVL1, CSNK2A2, DTNA, DDX55,
DIRAS3, MCHR1, TMOD4, USP17L7, RTL8B, SGCB, INSIG1, ACR, CRIPAK, STX16, RFX5, PIK3CG, SPTLC1, TMPRSS2, GTF2A1L, METAP2, DORIP1, CXXC1, GSTO1, ACTL8, ENKD1, EID2B, PRSS3, APCS, RFX4,
GTF3C2, RPL6, KRTAP21-3, GMPPA, FHOD3, FBLN7, PAGE2, SLC4A10, INPP1, GNA12, CIBAR1, SNX11, DDB2, UCHL1, SP3, DIP2A, TNNT1, ST20, ACAP2, CSNK2A1, ABHD2, STXBP4, HAO1, C11orf71, CLEC14A,
PXT1, DYNC2I1, ZNF263, P2RX2, FNDC4, NPFFR2, UCMA, CCT8L2, COMMD6, ZNF17, LIX1L, TBC1D14, HLA-C, DDRGK1, LRRC10B, LFNG, PARD3, TRBC1, JPH1, CYREN, CRLF2, SMG9, INO80D, RPL18A, DUX4,
FLCN, CGB2, QRFP, ACP6, DAPP1, RPL35A, RNF148, TXNIP, TIMP3, NFU1, DCAF16, FILIP1, ELAVL3, SPRED1, VPS41, LOXL4, STK32A, CD24, CD8B, METTL1, ZNF706, FAM81A, MAPK7, EIF2S2, FIGLA,
TJP1, NCAPG, ODAM, KIF3C, ZNF18, SCGB2A1, RBM46, IGHV3-49, EMID1, IGKV3D-7, CHST6, ZIC4, TRAV22, FGF20, BLACE, ATOH8, PIM2, ANKRD11, TBC1D10C, PPHLN1, COL26A1, GRIA4, SLC30A2, WFDC12, TSEN54
